# autoinducer AI-2 transmembrane transport

Organism: Escherichia coli K-12
Source: Gene Ontology annotations
Aspect: biological process
Evidence codes: IBA biological aspect of ancestor; IDA direct assay; IMP mutant phenotype; NAS non-traceable author statement

The process in which (2R,4S)-2-methyltetrahydrofuran-2,3,3,4-tetrol (autoinducer AI-2) is transported across a membrane. AI-2 is produced by prokaryotes and is believed to play a role in quorum sensing.

Genes annotated directly (8):
- lsrA (Autoinducer-2 ABC transporter ATP binding subunit): involved in, NAS PMID:15601708
- lsrB (Autoinducer-2 ABC transporter periplasmic binding protein): involved in, IDA PMID:15601708; NAS PMID:15601708
- lsrC (Autoinducer-2 ABC transporter membrane subunit LsrC): involved in, IDA PMID:15601708; NAS PMID:15601708
- lsrD (Autoinducer-2 ABC transporter membrane subunit LsrD): involved in, IDA PMID:15601708; NAS PMID:15601708
- tqsA (autoinducer 2 exporter): acts upstream of or within, IMP PMID:16385049 | involved in, IBA
- ydiK (putative transporter YdiK): involved in, IBA
- yfgO (putative transporter YfgO): involved in, IBA
- yhhT (putative transporter YhhT): involved in, IBA

Complexes and other annotated entities (1):
- Autoinducer-2 ABC transporter complex: involved in, NAS PMID:15601708

Identifier: GO:1905887
Synonyms: (2R,4S)-2-methyltetrahydrofuran-2,3,3,4-tetrol transmembrane transport; AI-2 transmembrane transport; autoinducer 2 transmembrane transport
Parent terms: is a polyol transmembrane transport
